Notomys alexis: curated Gene Ontology annotations
Source: UniProt-GOA
Evidence codes: ISS sequence or structural similarity

B cell differentiation (biological process, GO:0030183)
- AQP8 (Aquaporin-8): involved in, ISS

ammonium import across plasma membrane (biological process, GO:0140157)
- AQP8: involved in, ISS

ammonium transmembrane transport (biological process, GO:0072488)
- AQP8: involved in, ISS

cellular detoxification (biological process, GO:1990748)
- AQP8: involved in, ISS

cerebrospinal fluid circulation (biological process, GO:0090660)
- AQP4 (Aquaporin-4): involved in, ISS

hydrogen peroxide transmembrane transport (biological process, GO:0080170)
- AQP8: involved in, ISS

intracellular water homeostasis (biological process, GO:0009992)
- AQP4: involved in, ISS

methylammonium transmembrane transport (biological process, GO:0072489)
- AQP8: involved in, ISS

methylammonium transport (biological process, GO:0015843)
- AQP8: involved in, ISS

multicellular organismal-level water homeostasis (biological process, GO:0050891)
- AQP4: involved in, ISS

protein homotetramerization (biological process, GO:0051289)
- AQP4: involved in, ISS

regulation of cholesterol biosynthetic process (biological process, GO:0045540)
- AQP8: involved in, ISS

transepithelial water transport (biological process, GO:0035377)
- AQP8: involved in, ISS

urea transport (biological process, GO:0015840)
- AQP8: involved in, ISS

water transport (biological process, GO:0006833)
- AQP4: involved in, ISS
- AQP8: involved in, ISS

apical plasma membrane (cellular component, GO:0016324)
- AQP8: located in, ISS

astrocyte end-foot (cellular component, GO:0097450)
- AQP4: located in, ISS

basolateral plasma membrane (cellular component, GO:0016323)
- AQP4: located in, ISS
- AQP8: located in, ISS

brush border membrane (cellular component, GO:0031526)
- AQP8: located in, ISS

endosome membrane (cellular component, GO:0010008)
- AQP4: located in, ISS

intracellular canaliculus (cellular component, GO:0046691)
- AQP8: located in, ISS

intracellular vesicle (cellular component, GO:0097708)
- AQP8: located in, ISS

mitochondrial inner membrane (cellular component, GO:0005743)
- AQP8: located in, ISS

mitochondrial membrane (cellular component, GO:0031966)
- AQP8: located in, ISS

mitochondrion (cellular component, GO:0005739)
- AQP8: located in, ISS

plasma membrane (cellular component, GO:0005886)
- AQP4: located in, ISS
- AQP8: located in, ISS

sarcolemma (cellular component, GO:0042383)
- AQP4: located in, ISS

smooth endoplasmic reticulum (cellular component, GO:0005790)
- AQP8: located in, ISS

smooth endoplasmic reticulum membrane (cellular component, GO:0030868)
- AQP8: located in, ISS

ammonium channel activity (molecular function, GO:0008519)
- AQP8: enables, ISS

methylammonium channel activity (molecular function, GO:0015264)
- AQP8: enables, ISS

urea channel activity (molecular function, GO:0015265)
- AQP8: enables, ISS

water channel activity (molecular function, GO:0015250)
- AQP4: enables, ISS
- AQP8: enables, ISS
